fumarylacetoacetase activity
Macaca mulatta, Gene Ontology annotations

Catalysis of the reaction: 4-fumarylacetoacetate + H2O = acetoacetate + fumarate + H+.

Identifier: GO:0004334
Parent terms: is a hydrolase activity, acting on carbon-carbon bonds, in ketonic substances
Aspect: molecular function
Evidence codes: IBA biological aspect of ancestor; IEA electronic annotation

Genes annotated directly (1):
- FAH (fumarylacetoacetate hydrolase): enables, IEA; IBA
